Gene set: regulation of myeloid leukocyte mediated immunity
Species: Homo sapiens
Database: Harmonizome dataset GO Biological Process Annotations 2023
Description: Any process that modulates the frequency, rate, or extent of myeloid leukocyte mediated immunity. (Gene Ontology, GO_0002886)
Link: http://amigo.geneontology.org/amigo/term/GO_0002886
Set type: biological process
Association: gene-biological process associations from curated gene annotations
Measurement: association by literature curation

Genes (10):
ADGRE2 DNASE1 DNASE1L3 FER FERRY3 FES LYN STXBP2 SYK UNC13D
